Goblet cell, Bone marrow, Lung Cancer
Mus musculus, CellMarker 2.0

Cell Ontology: CL:0000160
Papers: MUC5A (goblet cell marker), KRT5 (basal epithelial cell marker), SFTPD (secretory cell marker), EPCAM (pan-epithelial cell marker), CDH5 (endothelial cell marker), COL1A2 and ACTA6 (fibroblast markers). Immunity 2019 (PMID 30979687)
Tissue: Bone marrow
Condition: Lung Cancer

Marker genes (1):
- MUC5A: experiment (PMID 30979687)
